# regulation of acrosomal vesicle exocytosis

Organism: Rattus norvegicus
Source: Gene Ontology annotations
Aspect: biological process
Evidence codes: IEA electronic annotation; ISO sequence orthology; ISS sequence or structural similarity

Any process that modulates the frequency, rate or extent of acrosomal vesicle exocytosis.

Genes annotated directly (2):
- Gpx5 (glutathione peroxidase 5): involved in, ISS; ISO
- Stxbp1 (syntaxin binding protein 1): involved in, IEA; ISO

Further genes annotated to more specific terms (2):
- Zp3 (zona pellucida glycoprotein 3)
- Hyal3 (hyaluronidase 3)

Identifier: GO:2000367
Synonyms: regulation of acrosome exocytosis
Parent terms: is a regulation of calcium ion-dependent exocytosis
Regulates: regulates acrosomal vesicle exocytosis
Child terms with annotated genes: positive regulation of acrosomal vesicle exocytosis (2)
